Set: GOBP_NEGATIVE_REGULATION_OF_RNA_SPLICING
Species: Mus musculus
Database: MSigDB 2026.2.Mm, GO biological process
Description: negative regulation of RNA splicing
Exact source: GO:0033119

Members (31):
Sfswap U2af2 Ptbp1 Srsf7 Tra2b Rps13 Ptbp3 Ptbp2 Akr1c6 Rbm20 Rnps1 Rbmxl1 Srsf6 Hnrnpa2b1 Npm1 C1qbp Angel2 Rbm42 Dyrk1a Celf4 Srsf9 Sap18 Srsf4 Rbm10 Hnrnpl
Acin1 Tmbim6 Srsf10 Hnrnpk Pcbp4 Akt2
